Merluccius merluccius: curated Gene Ontology annotations
Source: UniProt-GOA
Evidence codes: ISS sequence or structural similarity

kinase activity (molecular function, GO:0016301)
- nme2 (Nucleoside diphosphate kinase B): enables, ISS (has input L-threonine residue; has output O-phosphonato-L-threonine(2-) residue; has input L-serine residue; has output O-phospho-L-serine(2-) residue)

nucleoside diphosphate kinase activity (molecular function, GO:0004550)
- nme2: enables, ISS; enables, ISS (has input dTDP(3-); has output dTTP(4-))

protein histidine kinase activity (molecular function, GO:0004673)
- nme2: enables, ISS

nucleoside triphosphate biosynthetic process (biological process, GO:0009142)
- nme2: involved in, ISS

cytoplasm (cellular component, GO:0005737)
- nme2: located in, ISS

nucleus (cellular component, GO:0005634)
- nme2: located in, ISS
